Lysophospholipase A1 Activity (GO:0120558)
Homo sapiens, Enrichr library GO Molecular Function 2026

Set type: genes annotated to a Gene Ontology molecular function
Resource: http://www.geneontology.org/

Genes (23):
- ASPG (asparaginase)
- CLC (Charcot-Leyden crystal galectin)
- PNPLA6 (patatin like domain 6, lysophospholipase)
- ABHD12B (abhydrolase domain containing 12B)
- PLA2G4A (phospholipase A2 group IVA)
- PLA2G15 (phospholipase A2 group XV)
- MGLL (monoglyceride lipase)
- GDE1 (glycerophosphodiester phosphodiesterase 1)
- PLB1 (phospholipase B1)
- ENPP2 (ectonucleotide pyrophosphatase/phosphodiesterase 2)
- ABHD16A (abhydrolase domain containing 16A, phospholipase)
- PLA2G4B (phospholipase A2 group IVB)
- LYPLA1 (lysophospholipase 1)
- GDPD1 (glycerophosphodiester phosphodiesterase domain containing 1)
- LYPLA2 (lysophospholipase 2)
- ABHD4 (abhydrolase domain containing 4, N-acyl phospholipase B)
- LYPLAL1 (lysophospholipase like 1)
- PLA2G4C (phospholipase A2 group IVC)
- PLA2G6 (phospholipase A2 group VI)
- PNPLA7 (patatin like domain 7, lysophospholipase)
- ABHD12 (abhydrolase domain containing 12, lysophospholipase)
- GDPD3 (glycerophosphodiester phosphodiesterase domain containing 3)
- LGALS13 (galectin 13)
